Relations of Saccharomyces cerevisiae ESF1 in curated interaction databases, through Pathway Commons

ESF1 interacts with BMS1 (IntAct) [PMID 16429126]; CCR4 (BioGRID) [PMID 29158339]; CCT2 (IntAct/BioGRID) [PMID 16554755, 19536198]; CCT8 (IntAct) [PMID 19536198]; DEF1 (IntAct) [PMID 14690591]; DSN1 (BioGRID) [PMID 21107429]; EMG1 (IntAct) [PMID 16429126]; FAS1 (IntAct) [PMID 14690591]; GAR1 (IntAct/BioGRID) [PMID 14759368, 16554755]; GBP2 (IntAct) [PMID 16429126]; HAS1 (IntAct) [PMID 29054886]; IMD2 (IntAct) [PMID 16429126]; IMD3 (IntAct/BioGRID) [PMID 11805837]; IMP3 (IntAct) [PMID 16429126]; IMP4 (IntAct) [PMID 16429126]; KRI1 (IntAct) [PMID 16429126]; KRR1 (IntAct/BioGRID) [PMID 15056729, 16429126]; LTV1 (IntAct) [PMID 16429126]; NOB1 (IntAct) [PMID 16429126]; NOC4 (IntAct/BioGRID) [PMID 16429126, 29361028]; NOP14 (IntAct) [PMID 16429126]; NOP53 (IntAct/BioGRID) [PMID 16554755]; NOP56 (IntAct) [PMID 14690591, 16429126]; NOP58 (IntAct/BioGRID) [PMID 14690591, 16429126, 21558325]; NOP9 (BioGRID) [PMID 17956976].
ESF1 interacts with PAB1 (IntAct) [PMID 11805837]; PNO1 (IntAct) [PMID 16429126]; PWP2 (IntAct/BioGRID) [PMID 11805826, 16429126]; RCL1 (IntAct) [PMID 16429126]; RPF2 (IntAct/BioGRID) [PMID 11805837]; RPL10 (BioGRID) [PMID 15056729]; RPL27A (IntAct) [PMID 16429126]; RPL3 (BioGRID) [PMID 15056729]; RPL30 (IntAct) [PMID 16429126]; RPL36A (IntAct) [PMID 16429126]; RPL5 (IntAct) [PMID 16429126]; RPS13 (IntAct) [PMID 16429126]; RPS17A (IntAct) [PMID 16429126]; RPS17B (IntAct) [PMID 16429126]; RPS2 (BioGRID) [PMID 15056729]; RPS20 (IntAct) [PMID 16429126]; RPS3 (IntAct/BioGRID) [PMID 15056729, 16429126]; RPS5 (IntAct) [PMID 16429126]; RRP12 (IntAct) [PMID 16429126]; RRP9 (IntAct) [PMID 16429126]; RRS1 (IntAct/BioGRID) [PMID 16554755]; SNU13 (IntAct) [PMID 14690591]; SSA1 (IntAct/BioGRID) [PMID 19536198, 26217697]; SSA2 (IntAct) [PMID 19536198]; TIF1 (IntAct) [PMID 16429126].
ESF1 interacts with TSR1 (IntAct) [PMID 16429126]; UTP15 (IntAct) [PMID 16429126]; UTP18 (IntAct) [PMID 16429126, 29054886]; UTP20 (IntAct) [PMID 16429126]; UTP4 (IntAct/BioGRID) [PMID 14690591, 16429126, 18467557]; UTP6 (IntAct) [PMID 16429126, 29054886]; XRN1 (IntAct) [PMID 11805837].